caudal fin development (GO:0033336)
Danio rerio, FishEnrichr library GO Biological Process 2018

Set type: genes annotated to a Gene Ontology biological process

Genes (9):
- atp6v1e1b (ATPase H+ transporting V1 subunit E1b)
- chrd (chordin)
- gja1b (gap junction protein alpha 1b)
- lef1 (lymphoid enhancer binding factor 1)
- prp
- rspo2 (R-spondin 2)
- shha (sonic hedgehog signaling molecule a)
- smo (smoothened, frizzled class receptor)
- smyd2a (SET and MYND domain containing 2a)
